Opisthocomus hoazin: curated Gene Ontology annotations
Source: UniProt-GOA
Evidence codes: ISS sequence or structural similarity

apical part of cell (cellular component, GO:0045177)
- N306_08759 (Orexin receptor type 2): located in, ISS (part of proventriculus; part of mesentery of jejunum; part of ileal epithelium; part of caecum epithelium; part of nerve fiber)
- N306_12864 (Alpha-1,4 glucan phosphorylase): located in, ISS (part of retinal ganglion cell)

aryl hydrocarbon receptor complex (cellular component, GO:0034751)
- N306_07281 (Aryl hydrocarbon receptor nuclear translocator): part of, ISS

axon (cellular component, GO:0030424)
- N306_12348 (Neuronal acetylcholine receptor subunit alpha-7): located in, ISS (part of midbrain; part of diencephalic nucleus; part of neuropil)
- N306_04776 (G-protein coupled receptors family 1 profile domain-containing protein): located in, ISS
- N306_09282 (Neuronal acetylcholine receptor subunit alpha-7): located in, ISS (part of midbrain; part of diencephalic nucleus; part of neuropil)

bicellular tight junction (cellular component, GO:0005923)
- N306_10763 (Alpha-actinin-1): located in, ISS

brush border (cellular component, GO:0005903)
- N306_10546 (Vinculin): located in, ISS

cell body (cellular component, GO:0044297)
- N306_13860 (Actin, aortic smooth muscle): located in, ISS (part of mesenchymal stem cell)

cell leading edge (cellular component, GO:0031252)
- N306_10763: located in, ISS

cytoplasm (cellular component, GO:0005737)
- N306_04643 (Histidine kinase/HSP90-like ATPase domain-containing protein): located in, ISS
- N306_02252 (Aquaporin-5): located in, ISS (part of crypt of Lieberkuhn of jejunum)
- N306_09685 (Tyrosine 3-monooxygenase): located in, ISS (part of adrenal medulla)
- N306_04491 (Aryl hydrocarbon receptor): located in, ISS
- N306_10782 (Eukaryotic translation initiation factor 2 subunit 1): located in, ISS
- N306_12348: located in, ISS (part of midbrain; part of diencephalic nucleus; part of neuropil)
- N306_07404 (Myoglobin): located in, ISS (part of pigmented layer of retina; part of outer plexiform layer of retina; part of retinal ganglion cell; part of camera-type eye photoreceptor cell)
- N306_02138 (Glucocorticoid receptor): located in, ISS
- N306_09282: located in, ISS (part of midbrain; part of diencephalic nucleus; part of neuropil)
- N306_13860: located in, ISS (part of mesenchymal stem cell)
- N306_02865 (Eukaryotic translation initiation factor 4E): located in, ISS

cytoskeleton (cellular component, GO:0005856)
- N306_14056 (Actin, cytoplasmic 1): located in, ISS

dendrite (cellular component, GO:0030425)
- N306_12348: located in, ISS (part of midbrain; part of diencephalic nucleus; part of neuropil)
- N306_09282: located in, ISS (part of midbrain; part of diencephalic nucleus; part of neuropil)

dense body (cellular component, GO:0097433)
- N306_14056: located in, ISS
- N306_10763: located in, ISS

extracellular region (cellular component, GO:0005576)
- N306_03174 (Growth/differentiation factor 8): located in, ISS
- N306_11361 (Prolactin): located in, ISS

filopodium (cellular component, GO:0030175)
- N306_13860: located in, ISS (part of mesenchymal stem cell)

focal adhesion (cellular component, GO:0005925)
- N306_14056: located in, ISS
- N306_10763: located in, ISS

inner dense plaque of desmosome (cellular component, GO:0090637)
- N306_10546: located in, ISS
- N306_10763: located in, ISS

lamellipodium (cellular component, GO:0030027)
- N306_10763: located in, ISS
- N306_13860: located in, ISS (part of mesenchymal stem cell)

lateral plasma membrane (cellular component, GO:0016328)
- N306_10763: located in, ISS

nucleus (cellular component, GO:0005634)
- N306_04643: located in, ISS
- N306_04491: located in, ISS
- N306_02138: located in, ISS
- N306_03692 (Estrogen receptor): located in, ISS (part of left ovary; part of germinal epithelium of ovary; part of primordial ovarian follicle; part of granulosa cell layer; part of right ovary)
- N306_05007 (c-SKI SMAD4-binding domain-containing protein): located in, ISS
- N306_04204 (Nuclear respiratory factor 1 NLS/DNA-binding dimerisation domain-containing protein): located in, ISS

outer dense plaque of desmosome (cellular component, GO:0090636)
- N306_10546: located in, ISS
- N306_10763: located in, ISS

perikaryon (cellular component, GO:0043204)
- N306_12348: located in, ISS (part of midbrain; part of diencephalic nucleus; part of neuropil)
- N306_04776: located in, ISS
- N306_09282: located in, ISS (part of midbrain; part of diencephalic nucleus; part of neuropil)

perinuclear region of cytoplasm (cellular component, GO:0048471)
- N306_08759: located in, ISS (part of proventriculus; part of mesentery of jejunum; part of ileal epithelium; part of caecum epithelium; part of nerve fiber)
- N306_02865: located in, ISS
- N306_12864: located in, ISS (part of inner nuclear layer of retina)

plasma membrane (cellular component, GO:0005886)
- N306_00621 (G-protein coupled receptors family 1 profile domain-containing protein): located in, ISS
- N306_10546: located in, ISS
- N306_14056: located in, ISS
- N306_08607 (Protein kinase C alpha type): located in, ISS

sarcolemma (cellular component, GO:0042383)
- N306_10763: located in, ISS

smooth muscle dense body (cellular component, GO:0030486)
- N306_10763: located in, ISS

stress fiber (cellular component, GO:0001725)
- N306_10763: located in, ISS

terminal web (cellular component, GO:1990357)
- N306_10546: located in, ISS
- N306_10763: located in, ISS

transcription regulator complex (cellular component, GO:0005667)
- N306_00823 (Aryl hydrocarbon receptor repressor): part of, ISS
- N306_05007: part of, ISS
- N306_07281: part of, ISS

zonula adherens (cellular component, GO:0005915)
- N306_10546: located in, ISS
- N306_10763: located in, ISS

DNA geometric change (biological process, GO:0032392)
- N306_02346 (HMG box domain-containing protein): involved in, ISS
- N306_15077 (High mobility group protein B3): involved in, ISS

absorption of visible light (biological process, GO:0016038)
- N306_01154 (Rhodopsin): involved in, ISS

activation of GTPase activity (biological process, GO:0090630)
- N306_06553 (Syndecan): involved in, ISS

calcium-mediated signaling (biological process, GO:0019722)
- N306_00621: involved in, ISS

cellular response to light stimulus (biological process, GO:0071482)
- N306_04776: involved in, ISS

chondrocyte development (biological process, GO:0002063)
- N306_02860 (receptor protein serine/threonine kinase): involved in, ISS

courtship behavior (biological process, GO:0007619)
- N306_09685: involved in, ISS

endochondral bone morphogenesis (biological process, GO:0060350)
- N306_11824 (Bone morphogenetic protein receptor type-2): involved in, ISS
- N306_02860: involved in, ISS

grooming behavior (biological process, GO:0007625)
- N306_09685: involved in, ISS

light absorption (biological process, GO:0016037)
- N306_01154: involved in, ISS

mRNA stabilization (biological process, GO:0048255)
- N306_03688 (Glucagon / GIP / secretin / VIP family domain-containing protein): involved in, ISS

mesenchyme migration (biological process, GO:0090131)
- N306_13860: involved in, ISS

muscle cell proliferation (biological process, GO:0033002)
- N306_03174: involved in, ISS

negative regulation of DNA-templated transcription (biological process, GO:0045892)
- N306_00823: involved in, ISS
- N306_05007: involved in, ISS

negative regulation of appetite (biological process, GO:0032099)
- N306_04106 (Glucagon / GIP / secretin / VIP family domain-containing protein): involved in, ISS

negative regulation of chondrocyte proliferation (biological process, GO:1902731)
- N306_02860: involved in, ISS

negative regulation of gene expression (biological process, GO:0010629)
- N306_11506 (Hepatocyte growth factor): involved in, ISS (occurs in skeletal muscle satellite cell); involved in, ISS

negative regulation of myoblast proliferation (biological process, GO:2000818)
- N306_03174: involved in, ISS

negative regulation of satellite cell differentiation (biological process, GO:1902725)
- N306_06553: involved in, ISS
- N306_11506: involved in, ISS
- N306_03174: involved in, ISS

negative regulation of skeletal muscle satellite cell proliferation (biological process, GO:1902723)
- N306_06553: involved in, ISS
- N306_03174: involved in, ISS

phototransduction, visible light (biological process, GO:0007603)
- N306_04776: involved in, ISS

positive regulation of DNA-templated transcription (biological process, GO:0045893)
- N306_04491: involved in, ISS

positive regulation of cartilage development (biological process, GO:0061036)
- N306_11824: involved in, ISS
- N306_02860: involved in, ISS

positive regulation of gene expression (biological process, GO:0010628)
- N306_11506: involved in, ISS (occurs in skeletal muscle satellite cell); involved in, ISS
- N306_13860: involved in, ISS (has input UniProtKB:E1C3A6)
- N306_03692: involved in, ISS

positive regulation of protein localization to plasma membrane (biological process, GO:1903078)
- N306_06553: involved in, ISS

positive regulation of protein phosphorylation (biological process, GO:0001934)
- N306_11506: involved in, ISS (occurs in skeletal muscle satellite cell)

positive regulation of protein tyrosine kinase activity (biological process, GO:0061098)
- N306_06553: involved in, ISS

positive regulation of skeletal muscle satellite cell proliferation (biological process, GO:1902724)
- N306_11506: involved in, ISS

prolactin secretion (biological process, GO:0070459)
- N306_03688: involved in, ISS

protein sumoylation (biological process, GO:0016925)
- N306_11822 (Small ubiquitin-related modifier): involved in, ISS

proteoglycan biosynthetic process (biological process, GO:0030166)
- N306_11824: involved in, ISS
- N306_02860: involved in, ISS

regulation of dendrite extension (biological process, GO:1903859)
- N306_13540 (Tyrosine-protein kinase receptor): involved in, ISS

regulation of protein localization to plasma membrane (biological process, GO:1903076)
- N306_06553: involved in, ISS

response to antibiotic (biological process, GO:0046677)
- N306_04643: involved in, ISS

response to cold (biological process, GO:0009409)
- N306_04643: involved in, ISS
- N306_11340 (Heat shock 70 kDa protein): involved in, ISS

response to growth hormone (biological process, GO:0060416)
- N306_09685: involved in, ISS (occurs in brain)
- N306_01241 (Choline O-acetyltransferase): involved in, ISS (occurs in cholinergic neuron; occurs in spinal cord)

response to heat (biological process, GO:0009408)
- N306_04643: involved in, ISS
- N306_02138: involved in, ISS
- N306_11340: involved in, ISS

response to xenobiotic stimulus (biological process, GO:0009410)
- N306_04491: involved in, ISS
- N306_07281: involved in, ISS

sarcomere organization (biological process, GO:0045214)
- N306_10763: involved in, ISS (occurs in skeletal muscle myoblast)

skeletal muscle fiber development (biological process, GO:0048741)
- N306_10763: involved in, ISS (occurs in skeletal muscle myoblast)

skeletal muscle satellite cell migration (biological process, GO:1902766)
- N306_06553: involved in, ISS
- N306_12221 (Transforming protein RhoA): involved in, ISS

social behavior (biological process, GO:0035176)
- N306_09685: involved in, ISS

vocalization behavior (biological process, GO:0071625)
- N306_09685: involved in, ISS

wound healing, spreading of cells (biological process, GO:0044319)
- N306_06553: involved in, ISS
- N306_12221: involved in, ISS

DNA binding, bending (molecular function, GO:0008301)
- N306_02346: enables, ISS
- N306_15077: enables, ISS

DNA-binding transcription factor binding (molecular function, GO:0140297)
- N306_02865: enables, ISS
- N306_05007: enables, ISS

G protein-coupled photoreceptor activity (molecular function, GO:0008020)
- N306_04776: enables, ISS

G protein-coupled receptor activity (molecular function, GO:0004930)
- N306_00621: enables, ISS

RNA polymerase II cis-regulatory region sequence-specific DNA binding (molecular function, GO:0000978)
- N306_04204: enables, ISS

alpha-actinin binding (molecular function, GO:0051393)
- N306_10763: enables, ISS

aryl hydrocarbon receptor binding (molecular function, GO:0017162)
- N306_07281: enables, ISS

bubble DNA binding (molecular function, GO:0000405)
- N306_02346: enables, ISS

calcium ion binding (molecular function, GO:0005509)
- N306_01609 (Troponin C, slow skeletal and cardiac muscles): enables, ISS

carbon monoxide binding (molecular function, GO:0070025)
- N306_07404: enables, ISS

choline O-acetyltransferase activity (molecular function, GO:0004102)
- N306_01241: enables, ISS

core promoter sequence-specific DNA binding (molecular function, GO:0001046)
- N306_00823: enables, ISS
- N306_07281: enables, ISS

enzyme binding (molecular function, GO:0019899)
- N306_02865: enables, ISS

eukaryotic initiation factor 4G binding (molecular function, GO:0031370)
- N306_02865: enables, ISS

four-way junction DNA binding (molecular function, GO:0000400)
- N306_02346: enables, ISS
- N306_15077: enables, ISS

non-sequence-specific DNA binding, bending (molecular function, GO:0044378)
- N306_02346: enables, ISS

nuclear estrogen receptor activity (molecular function, GO:0030284)
- N306_03692: enables, ISS

nuclear receptor activity (molecular function, GO:0004879)
- N306_04491: enables, ISS

oxygen binding (molecular function, GO:0019825)
- N306_07404: enables, ISS

peptide hormone binding (molecular function, GO:0017046)
- N306_00621: enables, ISS

phosphatidylinositol-4,5-bisphosphate phospholipase C activity (molecular function, GO:0004435)
- N306_06630 (Phosphoinositide phospholipase C): enables, ISS

protein domain specific binding (molecular function, GO:0019904)
- N306_05007: enables, ISS

protein heterodimerization activity (molecular function, GO:0046982)
- N306_00823: enables, ISS
- N306_07281: enables, ISS

protein homodimerization activity (molecular function, GO:0042803)
- N306_10763: enables, ISS
- N306_05007: enables, ISS
- N306_04204: enables, ISS

sequence-specific DNA binding (molecular function, GO:0043565)
- N306_05007: enables, ISS

supercoiled DNA binding (molecular function, GO:0097100)
- N306_02346: enables, ISS

transcription corepressor activity (molecular function, GO:0003714)
- N306_11874 (Histone deacetylase 3): enables, ISS

transmembrane signaling receptor activity (molecular function, GO:0004888)
- N306_00621: enables, ISS

tyrosine 3-monooxygenase activity (molecular function, GO:0004511)
- N306_09685: enables, ISS

vinculin binding (molecular function, GO:0017166)
- N306_10763: enables, ISS

voltage-gated monoatomic ion channel activity (molecular function, GO:0005244)
- N306_13540: enables, ISS
